GO term: response to caffeine
Species: Homo sapiens
Database: Gene Ontology annotations
Description: Any process that results in a change in state or activity of a cell or an organism (in terms of movement, secretion, enzyme production, gene expression, etc.) as a result of a caffeine stimulus. Caffeine is an alkaloid found in numerous plant species, where it acts as a natural pesticide that paralyzes and kills certain insects feeding upon them.
Identifier: GO:0031000
Parent terms: is a response to purine-containing compound; is a response to alkaloid
Child terms with annotated genes: cellular response to caffeine (8)
Aspect: biological process
Evidence codes: IDA direct assay; IEA electronic annotation; ISS sequence or structural similarity

Genes annotated directly (5):
- RYR2 (ryanodine receptor 2): involved in, IDA PMID:17921453
- RYR1 (ryanodine receptor 1): involved in, ISS; IEA
- CAD (carbamoyl-phosphate synthetase 2, aspartate transcarbamylase, and dihydroorotase): involved in, IEA
- ADORA2A (adenosine A2a receptor): involved in, IEA
- PRKAA1 (protein kinase AMP-activated catalytic subunit alpha 1): involved in, IEA

Further genes annotated to more specific terms (6):
CASQ2, RYR3, CACNA1S, SLC8A1, TRPA1, GSTM2
